# allergic conjunctivitis

Organism: Mus musculus
Source: Rat Genome Database disease ontology annotations
Evidence codes: IEP expression pattern; IMP mutant phenotype; ISO sequence orthology

A chronic conjunctivitis that is an inflammation of the conjunctiva involing red, itchy, and watery eyes a resulting from an exposure to an allergen or an irritant.

Genes annotated directly (25):
- Ccl11 (C-C motif chemokine ligand 11): ISO PMID:12682842
- Ccl2 (C-C motif chemokine ligand 2): IMP PMID:19553621
- Ccl5 (C-C motif chemokine ligand 5): ISO PMID:12682842
- Ccl7 (C-C motif chemokine ligand 7): ISO PMID:11090473
- Ccr3 (C-C motif chemokine receptor 3): IMP PMID:18658092
- Icam1 (intercellular adhesion molecule 1): ISO PMID:8766745
- Ifng (interferon gamma): IMP PMID:16123425; ISO PMID:12234900
- Il10 (interleukin 10): IMP PMID:19060266; ISO PMID:15144463; ISO PMID:22092652 | treatment, IMP PMID:16914468
- Il13 (interleukin 13): ISO PMID:22023794; ISO PMID:9191598
- Il1b (interleukin 1 beta): treatment, IEP PMID:9326725
- Il1rn (interleukin 1 receptor antagonist): treatment, ISO PMID:10549671
- Il4ra (interleukin 4 receptor, alpha): susceptibility, ISO PMID:20002627
- Irf1 (interferon regulatory factor 1): ISO PMID:14605445
- Itpr1 (inositol 1,4,5-trisphosphate receptor 1): ISO from ClinVar PMID:10664581
- Lck (lck proto-oncogene, Src family tyrosine kinase): ISO PMID:14507881
- Muc1 (mucin 1, transmembrane): severity, ISO PMID:17177679
- Muc2 (mucin 2): severity, ISO PMID:17177679
- Muc4 (mucin 4): IEP PMID:11581187 | severity, ISO PMID:17177679
- Osmr (oncostatin M receptor): ISO from ClinVar PMID:25741868
- Pla2g2a (phospholipase A2, group IIA (platelets, synovial fluid)): ISO PMID:21042565
- Tgfb1 (transforming growth factor, beta 1): treatment, IMP PMID:16914468
- Tlr2 (toll-like receptor 2): IMP PMID:19358332
- Tlr4 (toll-like receptor 4): IMP PMID:21391988; IMP PMID:21820713; ISO PMID:16023216
- Tlr9 (toll-like receptor 9): ISO PMID:16023216
- Tnc (tenascin C): ISO PMID:18305139

Further genes annotated to more specific terms (4):
Cyp2c38, Cyp2c66, Il3, Npsr1

Identifier: DOID:11204
Synonyms: Allergic Conjunctivitides; Atopic Conjunctivitides; Atopic Conjunctivitis
Parent terms: is a chronic conjunctivitis; is a Immediate Hypersensitivity
Child terms with annotated genes: Allergic Rhinoconjunctivitis (5)
